Gene list: Teratoma, Malignant
Species: Homo sapiens
Database: Harmonizome dataset DisGeNET Gene-Disease Associations
Link: https://www.disgenet.org/browser/0/1/0/C0334520
Set type: disease
Association: gene-disease associations curated from genetic association studies
Measurement: genetic association by data aggregation from genome-wide association and other genetic association studies

Genes (24):
AFP, APEX1, BAX, BCL2, CD34, CD99, CTNNB1, EGFR, ENO2, ERBB2, FSCN1, GDF3, HMGA2, KIT, KPNA2, PDPN, SMUG1, SOX11, SOX2, TEAD1, TFPI2, TP53, TSC2, TUBE1
